# ovarian cancer

Organism: Homo sapiens
Source: DISEASES (Jensen lab), knowledge channel; confidence from 1 to 5

A female reproductive organ cancer that is located in the ovary.

Genes annotated directly: confidence 5, MedlinePlus (19):
TP53, NBN, CDH1, CTNNB1, PALB2, RAD50, MRE11, BRCA1, BRCA2, CHEK2, PRKN, BARD1, RAD51C, PIK3CA, STK11, BRIP1, AKT1, RAD51D, OPCML

Identifier: DOID:2394
Synonyms: cancer of ovary; malignant ovarian tumor; malignant tumour of ovary; ovarian cancers; ovary cancer; ovary cancers
Parent terms: is a female reproductive organ cancer; is a endocrine gland cancer; is a Ovarian Neoplasms
